Organism: Dictyostelium discoideum
Source: Gene Ontology annotations
Aspect: molecular function
Evidence codes: IBA biological aspect of ancestor; IEA electronic annotation; ISS sequence or structural similarity

Genes annotated directly (2):
- DDB_G0269726 (hypothetical protein): contributes to, IBA | enables, IEA; ISS
- fntA: contributes to, IBA | enables, IEA

GO term: CAAX-protein geranylgeranyltransferase activity
Catalysis of the reaction: geranylgeranyl diphosphate + protein-cysteine = S-geranylgeranyl-protein + diphosphate. This reaction is the formation of a thioether linkage between the C-1 atom of the geranylgeranyl group and a cysteine residue fourth from the C-terminus of the protein. The protein substrates have the C-terminal sequence CA1A2X, where the terminal residue, X, is preferably leucine and A2 should not be aromatic. Known substrates include most g-subunits of heterotrimeric G proteins and Ras-related GTPases such as members of the Ras and Rac/Rho families.
Identifier: GO:0004662
Synonyms: geranylgeranyl-diphosphate:protein-cysteine geranyltransferase activity; geranylgeranyltransferase type I activity; GGTase-I activity; GGTaseI activity
Parent terms: is a protein geranylgeranyltransferase activity
